Gene list: MPP2
Species: Homo sapiens
Database: Harmonizome dataset Pathway Commons Protein-Protein Interactions
Description: membrane protein, palmitoylated 2 (MAGUK p55 subfamily member 2). Palmitoylated membrane protein 2 is a member of a family of membrane-associated proteins termed MAGUKs (membrane-associated guanylate kinase homologs). MAGUKs interact with the cytoskeleton and regulate cell proliferation, signaling pathways, and intracellular junctions. Palmitoylated membrane protein 2 contains a conserved sequence, called the SH3 (src homology 3) motif, found in several other proteins that associate with the cytoskeleton and are suspected to play important roles in signal transduction. [provided by RefSeq, Jul 2008] (NCBI Entrez Gene Database, 4355)
Link: http://www.ncbi.nlm.nih.gov/gene/4355
Set type: interacting protein
Association: protein-protein associations from low-throughput or high-throughput protein-protein interaction data
Measurement: association by data aggregation

Genes (966):
DEPDC7, SMC1A, HNRNPC, GLA, CDC5L, KRT10, ARID1A, CDC27, TUBGCP4, ACTL6A, CHD8, RPL23A, HUWE1, MAD1L1, YAE1, ABCF1, PDXK, PAK4, SF3B2, PNN, STAB1, ANXA11, CKB, RFC4, HNRNPA3,
NELFB, SEC24C, PAIP2, PSMD2, PRDX2, FERMT1, PPIA, RAB3GAP2, RPS9, BRD7, PAICS, EEF2, PDLIM7, CCT7, BCL2L2-PABPN1, CWC15, RPS20, PLEC, HNRNPL, RPL31, IGF2BP3, COPG2, LIMS1, POLR3E, RPS17,
SF3A3, COXFA4, RPL36, SSR4, PCMT1, EEF1A2, ATP1A2, PDCD6, SNRPC, SUMO1, C18orf32, TMEM160, GPC4, SLC25A6, EIF4A1, AMPD1, GMPS, HSP90AA2P, HSPA8, ANLN, DDB1, PPP3CB, ANKFY1, G3BP2, MED16,
CEBPA, GM2A, CAPG, RFX1, CANX, EIF3I, HAT1, NAT10, SNRPD3, POLR3D, PKN2, ENO1, ITPK1, RFX5, RBBP5, MYO15B, RACGAP1, ELP1, TRAP1, SNRPD2, SNRPA, RNMT, CHEK1, EXOSC3, PARVA,
TMC1, NBN, DPF2, ENAH, FBL, BRD4, POLR1C, AGO2, RPL14, TOP1, AIFM1, SENP3, MTPN, RPL13, WDR33, TPX2, MCM3, EXOC2, AKAP8, YBX3, EIF3G, KRT24, CAPZB, UCHL5, SLC25A3,
IMPDH2, KPNB1, NKRF, DOK7, SMARCD1, STBD1, PFN1, UBE2M, PSMC3, SNRPE, XPO5, SRSF4, DDX39A, EIF2D, PSTPIP2, SDHB, NUCLEOLIN, SCYL2, FLCN, TUBB2A, YEATS4, ANAPC2, NUDT16L1, DCTN2, SRP72,
PSMC2, PTBP3, HSPH1, PRKDC, KIF21A, VPS33B, GUCY1B1, NOC3L, PCBP2, RCOR1, KRT85, DHX9, EXOSC9, HBS1L, VPS36, PRPF8, KRT6A, CLTC, PEBP1, MAP1B, CLINT1, DNAAF4, TPR, CNN3, ALB,
YLPM1, PPA1, IARS1, ACTR2, RBM4B, HPRT1, HNRNPF, DIAPH1, CPSF7, CALR, MATR3, ORC2, AURKB, GEMIN4, RPL3, RTRAF, TSR1, H1-2, RPL18, NEDD4, CAD, SF3B3, KRT6C, GNL3, BUB1,
KRT13, HNRNPA1, NCOR1, GULP1, RFC2, PRKCI, FLG2, STAG2, C1QBP, RTCB, TSR2, HYOU1, NOP2, TGM3, THRAP3, HNRNPU, CDSN, PRDX3, PRCC, NRG1, POLR2E, HNRNPR, COPG1, KRT1, PDIA6,
EIF4A3, KPNA2, HIC2, EEF1B2, NIPSNAP2, NFKB2, SERPINH1, BCAS2, MYH9, CARM1, SMARCC2, ERBIN, MSH2, RPLP1, RPS6KA4, DYNC1LI1, PHB1, SERPINB3, PUF60, MOV10, SNX12, DDX24, C8orf33, AHNAK, LYAR,
SSUH2, MTA2, ATG4B, DDX39B, SFPQ, EHD1, TSLIG3A, DHX30, EPRS1, GARS1, NUP155, CDC23, RRS1, CUL3, PPP2CA, TNRC6B, FANCD2, RAD50, TLN1, DDX19A, TRRAP, ILF2, SF3B1, TBC1D15, RBM28,
PSMD12, CKAP5, PARVB, COPS5, PPFIA1, PFKM, PACS1, PHB2, RPL21, NUP210, SMARCA5, CKAP4, LRWD1, SERBP1, EHD4, ARG1, SLK, PARP1, PRDX4, DOCK5, MVP, STK24, EIF3B, RPS7, AHCY,
UBE2S, HNRNPA2B1, UPF1, RPS25, KANSL1, EIF2S3, ARHGEF2, HIRA, FAU, SQSTM1, RPL22, CCT5, KEAP1, DDX19B, LRRC40, CTSA, RAVER1, THAP1, HSPA5, EXOSC4, DSG1, LAS1L, SRSF1, TUBA4A, TBC1D2B,
WDR77, DLG1, PSMD1, FTO, KNL1, PUM1, KRT75, HNRNPA0, PCBD1, CHERP, PSMC1, GUCY1A2, AGL, HADHB, ANXA7, HLTF, IGF2BP2, CSTB, HSPA4L, NUF2, GFAP, RRP1, RPL13A, ANAPC1, SRSF10,
KRT76, UBE2N, ZC3H4, ZBTB7C, NUDT1, ARCN1, KRT71, BRD2, BCLAF1, CPSF3, INTS3, TWF1, HSPB1, TMPO, GCN1, RPS19, SLC20A1, GTF3C5, RPL27, SEC24B, RPL11, SMARCC1, S100A9, KRT33B, DYNC1LI2,
COPB2, CNOT12, RIF1, KRT16, SCAF8, PCBP1, CDC20, SF3A2, NSF, NUDT21, HSPA9, NOM1, PFKP, TGM1, NACC1, GEMIN6, PRPF19, EIF4A2, TUT4, RPL7A, LGALS3BP, MYBBP1A, SSBP1, DRG1, KRT31,
SNX2, SNRNP200, MPDZ, HAUS7, RPL28, TUBB4B, RPL10, RBMX, LARP1, CCT3, U2SURP, TRUB1, HSPA6, SIN3A, BID, RBBP7, VSIG8, DNAJA1, ETV6, SUPT16H, DHX36, SMARCA4, FEN1, RBM34, RBMXL2,
RCN2, BTAF1, PFN2, EEF1G, RPL30, PPP2R1A, KRT78, IGF2BP1, RBM4, EIF6, PABPC1, RFC5, RPL15, MTREX, UBL4A, TRA2A, CTNND1, H2BC21, AGO1, RPL6, TNFAIP2, RPL10L, RPF2, TMOD3, DDX47,
CLTCL1, TPI1, HNRNPAB, RPL37A, SRRM1, CNOT1, CDC73, TANC2, HSD17B10, KRT3, DOCK8, UBA5, LUC7L2, LLGL1, CDC16, ETF1, BAG4, CPSF2, HNRNPDL, SRSF7, SRSF5, YTHDF2, RANGAP1, COPA, UNC80,
TXN, PPP1CA, PPP1CC, SMARCB1, HNRNPH2, DNM1L, SNRNP27, ATG7, ZC3HC1, PXDC1, DOK1, KIF4A, RAE1, SNW1, HSP90AB1, ZC3HAV1L, HNRNPH1, CTNNA1, INTS6, NUP107, SNAPC4, PLRG1, NCBP1, CASK, DKC1,
DLST, CBR3, DTYMK, GMPPA, SNRNP40, HELLS, PCNT, H4C6, BAZ1A, EWSR1, BUB1B, HSPD1, RANBP6, STRBP, PICALM, NCAPH, TCP1, AP1B1, NCOA7, KRT77, CSTF3, ALYREF, ACTBL2, PRDX6, RPL23,
KRT9, NSMAF, LSM2, MDN1, TUBG1, HSD17B4, HSPE1, TARDBP, DMAP1, UBC, GABARAPL2, NSUN5, RCBTB1, KRT82, CCT4, EXOC5, RPS6KB2, SPTAN1, ATP5F1B, GNAS, EXOC7, MARK2, GOLGB1, PHGDH, SETX,
PPP2R2B, CPSF6, CAPZA1, RPS2, GPS2, GTPBP1, NUP93, ERCC6L, SYMPK, LGMN, RPS11, H1-0, BRD8, ATG16L1, MARS1, RFC3, PRMT1, PRDX1, MTA3, AAK1, HDAC1, DDX41, SNRNP70, PRPF3, PSME3,
AZGP1, VPS33A, PSMC6, DDX42, TRIM28, TRIM45, RSL1D1, GRSF1, SEPTIN9, MED4, TFG, EBNA1BP2, DDX17, USP24, RPL24, PRPF38B, SRSF2, KRT35, RPS6, ACACA, HNRNPUL1, EIF5B, TIA1, VPS51, USP10,
ATP5F1A, KRT14, TUBB1, GPC6, KRT80, PELO, MIF, PSMD3, DDX27, LENG9, ECT2, RPS8, THOC6, SMARCAD1, FASN, MDH2, KIF2C, GATAD2A, SHC1, U2AF2, BZW1, FUS, RPLP0, TUBGCP2, SCRIB,
RPS18, NAP1L1, EFTUD2, BRIX1, ZNF510, PDHB, TAF15, STRAP, POLD1, DAZAP1, TUBB, SLC25A5, IQGAP1, FHOD1, DGAT2L7P, PSMD11, RPS23, HACD3, DDX1, UBN1, CHD1L, XRCC5, DHX15, TRMT1L, POLR1A,
SSB, STAT3, PTBP2, RPS5, UBA52, SNTB2, SEC23A, RANBP2, PTBP1, KBTBD6, SEH1L, RPL7L1, HSPA1L, SHROOM3, PPM1D, COA6, PSMD13, ANK2, TRIP13, SF3A1, SPEN, DDX6, EEF1A1, RPL7, LANCL1,
GNB3, MSH6, PALS1, TNPO1, NFKB1, KIF11, GRWD1, GTF3C3, SPTBN1, H2AC4, RBM45, XRN2, SDHA, ARFIP1, MAGEE2, SYNCRIP, SF3B4, ELF2, DIDO1, RBBP4, SRP54, WDR62, KHSRP, EXOSC2, ACAT1,
ACTA2, LRRC15, RPS24, VIM, CCT8, PRP4K, INTS1, WRNIP1, UNC45A, HNRNPD, TUBGCP3, TIMM50, MELK, COPB1, DSP, RNF130, ERCC1, PRKAG1, EDC4, SNRPG, RPL19, PDIA3, ANAPC7, DUT, RBM14,
GTF3C2, ORC3, NUDC, KCNH2, YWHAZ, EPB41L2, SMC4, RUVBL2, USO1, SNRPD1, CARD10, SFI1, RPS14, DSG4, SNRPA1, NEK9, WBP2, HSP90B1, ROCK2, POFUT2, PURA, PLOD1, RPS15A, ALDH3A2, RPS4X,
RPL10A, NUP88, SMARCE1, MCCC2, TAF5L, EXOC4, MRE11, LRRC1, DAP3, TRIM21, XRCC6, RPL12, SEC23B, EIF2B4, ELAVL1, HNRNPH3, ATG3, JUP, CCT6A, WDFY3, KRT5, HSPA4, NIPBL, RBM17, EPPK1,
DDX5, RNF32-DT, CHTOP, RPLP2, SRRM2, RBM39, KYAT3, PRH2, RPL8, GAPDH, KRT6B, CHD4, WDR18, DDX21, SMC2, EXOSC10, PABPC4, DDX3X, LMNA, PLOD3, H2BC13, RPS13, PIP4K2B, SNRPB, CTPS1,
YTHDC2, H2AZ2, NDC80, CPSF1, SEC24A, NPM1, UMPS, IPO7, RPL18A, KARS1, CSE1L, EIF5A, NIP7, DHX57, MED12, RAB11FIP5, HNRNPK, TUFM, RFC1, FANCI, MTHFD1, MACF1, AAMP, TBL1XR1, RPL4,
STIP1, WDR5, USP39, RO60, RPL34, PABPN1, HLA-B, GTPBP4, MPP7, RPL35A, PSMB1, LMO7, ENO2, CNOT10, GUCY2F, ACTR1A, DNAJC10, HDLBP, CBS, LIN7A, BUB3, ERAL1, FTSJ3, PRPH, CSTA,
RUVBL1, SREK1, EIF4G2, PKM, EXOSC1, NF1, YWHAQ, RPTN, PRKAA1, YBX1, NONO, CADM1, TUBA1C, NIPSNAP1, TEX10, RXRB, NCAPD2, RBM7, NBR1, EPB41L3, HSPA12A, RPS10, SRSF3, G3BP1, SMC3,
NAP1L4, CNOT3, IPO5, HSPA7, ZNF638, PALS2, CDK9, PSPC1, SMN2, IPO9, CCNB1, TIAL1, TLN2, TEFM, PWP1, SUGT1, SNRPF, TTBK2, INTS8, RPS3, DYNC1H1, KDM1A, RPL26L1, MAP2K4, ARHGEF1,
ABCF3, PRKCZ, MED12L, PSMC5, ARGLU1, PATJ, RAD18, PRPF6, KRT2, HSP90AA1, ACTB, SRSF11, HP1BP3, UPF2, MAP2K7, PYGL, SART1, FAF1, AFG2A, P4HB, EIF2AK2, CLASP1, RALY, DNM2, SRP68,
CUL1, EHMT1, GTF2I, GPI, RPS16, RNF17, ATP6V1G2, IRGQ, EPS8L2, KHDRBS1, AHSA1, BCKDHA, ADNP, HADHA, HSPA1B, H1-10, CCT2, GAR1, RPL5, HDAC2, HIP1R, HNRNPM, PLK1, CSNK2B, YWHAE,
PSMC4, HSDL2, CDKN2AIP, ILF3, FNIP1, GABARAP, OXSR1, GSTP1, NIBAN2, NXF1, MAP7, TSG101, PKP1, SMCHD1, GSDME, U2AF1
